# membrane microdomain

Organism: Canis lupus familiaris
Source: Gene Ontology annotations
Aspect: cellular component
Evidence codes: IEA electronic annotation

A membrane region with a lipid composition that is distinct from that of the membrane regions that surround it.

Genes annotated directly (1):
- PTPRC (protein tyrosine phosphatase receptor type C): located in, IEA

Further genes annotated to more specific terms (182):
THY1 APP PPP2CA DAG1 KCNA5 MAL A0A8I3SCQ1 SMO LCK CAV3 STOML1 ATP2B4 CD4 TRABD2B STX12 VDAC1 HTR2A AHNAK PLVAP TLR2 CD177 MYADM CDH1 FLOT2 ITGAM
CORO1C CAVIN3 ADD2 FURIN TNFRSF1A PPT1 PAG1 CAV1 TEX101 SRC CAVIN2 MYO1A SLC6A3 PGK1 SLC1A1 RIT2 DLC1 RAP2B PSEN1 SMPD2 PACSIN2 A0A8I3Q225 CBLB DPP4 NTSR1
PRNP LIPE SYNJ2 TRPC4 PRKACA DLG1 LRP8 CLN6 A0A8I3NHW4 BCL10 CTNNB1 FXYD1 MAL2 P2RX1 HDAC6 KCNE3 ASAH2 HCK F2R BACE1 ARC CALHM1 KIF18A ARID3C BTK
CARD11 CAPN2 TNFRSF1B RTN4R TNF CAV2 EGFR PPP2R1B MAPK1 TRPM8 ITGB2 TRABD2A CAVIN1 TAOK3 PIKFYVE BMPR1A RAB5A RECK EPHB1 IRS1 ERLIN2 LCP2 ARID3A ADTRP CLN3
ABCA1 PLCG2 GP6 GP2 NFAM1 EEIG1 NOS3 ENTPD1 ADCY8 NOS1 PLPP3 CLIP3 TLR1 ANGPT1 SLC9A1 PODXL CD36 EZR SMURF2 CD14 PECAM1 KCNMA1 LAMTOR1 FAIM2 LOC102152873
KCNQ1 SLC39A6 PLSCR1 FAS SKAP1 SLC2A1 LYPD4 ORAI1 CD24 JAK2 ADRA1B RTN4RL2 PI4K2A LOC489647 SCARB1 HSP90AA1 TNFRSF11A TGFBR2 AQP1 LRP6 LRRK2 ADGRG1 CAVIN4 A0A8I3PYI8 PRKAR1A
SCN5A OLR1 ZAP70 CDH13 PDPN STOML3 RTN4RL1 BMPR2 FLOT1 CD79A HAS2 TRAF2 CXADR TPP1 AKAP5 CBLC HK1 STOML2 PLPP1 HPSE SLC6A4 MAPK3 PARK7 NPC1 GPM6B
CBL ANXA13 GPC1 ABCB4 ADRA1A POPDC1 IKBKB

Identifier: GO:0098857
Parent terms: is a membrane
Child terms with annotated genes: membrane raft (183); caveola neck (1)
